Factor: MPHOSPH8 (M-phase phosphoprotein 8)
Species: Homo sapiens
Database: GTRD 20.06
Method: at least one ChIP-seq meta-cluster of the factor in the promoter, -1000 to +100 bp from the transcription start site

Bound genes (13):
AC005342.1, AJ003147.1, BBC3, DCP1B, ENSG00000248693, ENSG00000250264, HERC6, LINC01623, LINC02453, RPS27L, TAP2, ZNF200, ZNF530
